# Pcv9 neuroblast

Organism: Drosophila melanogaster
Source: Alliance of Genome Resources curated wild-type expression

Neuroblast of the ventral central protocerebrum (Urbach et al., 2003) that produces larval Kenyon cells that have their cell bodies in a relatively medial cluster (Kunz et al., 2012). It also produces non-Kenyon cells, including a characteristic type of primary neuron that exits the mushroom body pedunculus at the spur region and does not innervate the lobes (Kunz et al., 2012).

Genes expressed here (2):
- dpn (deadpan): (embryonic stage 8, immunohistochemistry) PMID:12835378
- tll (tailless): (embryonic stage 10, in situ reporter) PMID:12835380; (embryonic stage 11, in situ reporter) PMID:12835380; 1 more

Identifier: FBbt:00006006
Synonyms: MBNBa neuroblast
Parent terms: is a ventral central protocerebral neuroblast; is a neuroblast MBp
